Organism: Homo sapiens
Source: miEAA, MNDR precursor

microRNAs (529):
hsa-mir-124-2, hsa-mir-331, hsa-mir-485, hsa-mir-744, hsa-mir-337, hsa-mir-1224, hsa-mir-1245a, hsa-mir-519b, hsa-mir-377, hsa-mir-199a-2, hsa-mir-212, hsa-mir-95, hsa-mir-146b, hsa-mir-449a, hsa-mir-647, hsa-mir-151a, hsa-mir-1-1, hsa-mir-19b-2, hsa-mir-621, hsa-mir-30b, hsa-mir-526a-1, hsa-mir-574, hsa-mir-451a, hsa-mir-450a-2, hsa-mir-346,
hsa-mir-423, hsa-mir-3148, hsa-mir-149, hsa-mir-34a, hsa-mir-107, hsa-mir-204, hsa-let-7f-1, hsa-mir-1233-1, hsa-mir-449b, hsa-mir-29c, hsa-mir-454, hsa-mir-301b, hsa-mir-493, hsa-mir-30c-1, hsa-mir-140, hsa-mir-550a-3, hsa-mir-194-1, hsa-mir-542, hsa-mir-593, hsa-mir-142, hsa-mir-1302-4, hsa-mir-193b, hsa-mir-610, hsa-mir-617, hsa-mir-885,
hsa-mir-548d-1, hsa-mir-1293, hsa-mir-297, hsa-let-7a-3, hsa-mir-513b, hsa-mir-1227, hsa-mir-190b, hsa-mir-718, hsa-mir-409, hsa-mir-603, hsa-mir-451b, hsa-mir-519a-2, hsa-mir-591, hsa-mir-106a, hsa-mir-512-1, hsa-mir-487a, hsa-mir-425, hsa-mir-1302-5, hsa-mir-592, hsa-mir-302d, hsa-mir-30a, hsa-mir-1285-2, hsa-mir-98, hsa-mir-520e, hsa-mir-223,
hsa-mir-323b, hsa-mir-196b, hsa-mir-378g, hsa-mir-153-2, hsa-mir-135a-2, hsa-mir-548d-2, hsa-mir-569, hsa-mir-372, hsa-mir-455, hsa-mir-933, hsa-mir-181a-1, hsa-mir-518b, hsa-mir-200c, hsa-mir-190a, hsa-mir-500b, hsa-mir-1909, hsa-mir-143, hsa-mir-513c, hsa-mir-550a-1, hsa-mir-92a-2, hsa-mir-514a-1, hsa-mir-99a, hsa-mir-498, hsa-mir-526a-2, hsa-mir-378d-1,
hsa-mir-489, hsa-mir-197, hsa-mir-199b, hsa-mir-577, hsa-mir-224, hsa-mir-130a, hsa-mir-1207, hsa-mir-17, hsa-mir-299, hsa-mir-622, hsa-mir-652, hsa-mir-101-1, hsa-mir-520d, hsa-mir-500a, hsa-mir-92a-1, hsa-mir-663b, hsa-mir-125b-1, hsa-mir-411, hsa-mir-1256, hsa-mir-34c, hsa-mir-329-1, hsa-mir-370, hsa-mir-675, hsa-mir-16-1, hsa-mir-650,
hsa-mir-625, hsa-mir-646, hsa-mir-429, hsa-mir-527, hsa-mir-300, hsa-mir-10b, hsa-mir-301a, hsa-mir-92b, hsa-mir-1302-2, hsa-mir-494, hsa-mir-938, hsa-mir-510, hsa-mir-548a-1, hsa-mir-217, hsa-mir-514a-2, hsa-mir-34b, hsa-mir-671, hsa-mir-9-1, hsa-mir-106b, hsa-mir-422a, hsa-mir-374b, hsa-mir-181d, hsa-mir-570, hsa-mir-1258, hsa-mir-150,
hsa-mir-663a, hsa-mir-941-1, hsa-mir-519a-1, hsa-mir-432, hsa-mir-484, hsa-mir-339, hsa-mir-26a-1, hsa-mir-1229, hsa-mir-944, hsa-mir-128-1, hsa-mir-2110, hsa-mir-544b, hsa-mir-630, hsa-mir-302c, hsa-mir-601, hsa-mir-509-2, hsa-mir-19a, hsa-let-7c, hsa-mir-196a-1, hsa-mir-660, hsa-mir-135a-1, hsa-mir-519d, hsa-mir-96, hsa-mir-521-2, hsa-mir-382,
hsa-mir-629, hsa-mir-100, hsa-mir-384, hsa-mir-450a-1, hsa-mir-122, hsa-mir-138-2, hsa-mir-602, hsa-mir-302e, hsa-mir-133a-1, hsa-mir-508, hsa-mir-1285-1, hsa-mir-3179-3, hsa-mir-941-3, hsa-mir-590, hsa-mir-615, hsa-mir-320d-1, hsa-mir-492, hsa-mir-21, hsa-mir-9-2, hsa-mir-1302-8, hsa-mir-208b, hsa-mir-490, hsa-mir-103b-2, hsa-mir-7-3, hsa-mir-184,
hsa-mir-182, hsa-mir-29b-1, hsa-mir-3163, hsa-mir-338, hsa-mir-373, hsa-mir-520h, hsa-mir-516a-2, hsa-mir-758, hsa-mir-1273c, hsa-mir-595, hsa-mir-1302-7, hsa-mir-548b, hsa-mir-1290, hsa-mir-1302-3, hsa-mir-509-1, hsa-mir-376b, hsa-mir-1260a, hsa-mir-1915, hsa-mir-1249, hsa-mir-483, hsa-mir-659, hsa-mir-19b-1, hsa-mir-151b, hsa-mir-3179-2, hsa-mir-421,
hsa-mir-196a-2, hsa-mir-3196, hsa-mir-105-1, hsa-mir-198, hsa-mir-320c-2, hsa-mir-1234, hsa-mir-342, hsa-mir-520a, hsa-mir-298, hsa-mir-516b-2, hsa-mir-362, hsa-mir-532, hsa-mir-599, hsa-mir-186, hsa-mir-363, hsa-mir-26b, hsa-mir-567, hsa-mir-431, hsa-mir-3179-1, hsa-mir-147a, hsa-mir-18a, hsa-mir-1301, hsa-mir-383, hsa-mir-210, hsa-mir-518a-2,
hsa-mir-16-2, hsa-mir-191, hsa-mir-648, hsa-mir-1246, hsa-mir-624, hsa-mir-18b, hsa-mir-371a, hsa-mir-194-2, hsa-mir-637, hsa-mir-1245b, hsa-mir-655, hsa-let-7g, hsa-mir-126, hsa-mir-30d, hsa-mir-132, hsa-mir-205, hsa-mir-329-2, hsa-mir-31, hsa-mir-381, hsa-mir-320d-2, hsa-mir-145, hsa-mir-103a-2, hsa-mir-379, hsa-mir-1-2, hsa-mir-218-2,
hsa-mir-211, hsa-mir-1827, hsa-mir-661, hsa-mir-128-2, hsa-mir-378d-2, hsa-mir-550b-1, hsa-mir-524, hsa-mir-711, hsa-mir-450b, hsa-mir-575, hsa-mir-378e, hsa-mir-1275, hsa-mir-668, hsa-mir-632, hsa-mir-1322, hsa-mir-628, hsa-let-7f-2, hsa-mir-216a, hsa-mir-1271, hsa-mir-523, hsa-mir-501, hsa-mir-200b, hsa-mir-99b, hsa-mir-571, hsa-mir-1266,
hsa-mir-2355, hsa-mir-3130-2, hsa-mir-608, hsa-mir-509-3, hsa-mir-188, hsa-mir-320a, hsa-mir-922, hsa-mir-1231, hsa-mir-320b-1, hsa-let-7a-2, hsa-mir-507, hsa-mir-517a, hsa-mir-1299, hsa-mir-135b, hsa-mir-614, hsa-mir-502, hsa-mir-548a-3, hsa-mir-335, hsa-mir-320b-2, hsa-mir-374a, hsa-mir-136, hsa-mir-133a-2, hsa-mir-147b, hsa-mir-320e, hsa-mir-345,
hsa-mir-23a, hsa-mir-330, hsa-mir-518c, hsa-mir-520c, hsa-mir-328, hsa-mir-365b, hsa-mir-153-1, hsa-mir-154, hsa-mir-26a-2, hsa-mir-216b, hsa-mir-378a, hsa-mir-15a, hsa-mir-514a-3, hsa-mir-7-2, hsa-mir-605, hsa-mir-93, hsa-mir-516b-1, hsa-mir-513a-2, hsa-mir-33a, hsa-let-7e, hsa-mir-633, hsa-mir-4257, hsa-mir-320c-1, hsa-mir-1296, hsa-mir-544a,
hsa-mir-638, hsa-mir-518a-1, hsa-mir-9-3, hsa-mir-200a, hsa-mir-141, hsa-mir-378h, hsa-mir-526b, hsa-mir-504, hsa-mir-25, hsa-mir-519c, hsa-mir-525, hsa-mir-3130-1, hsa-mir-521-1, hsa-mir-138-1, hsa-mir-708, hsa-mir-550b-2, hsa-mir-550a-2, hsa-mir-1286, hsa-mir-487b, hsa-mir-183, hsa-mir-518f, hsa-mir-302f, hsa-mir-129-1, hsa-mir-583, hsa-mir-127,
hsa-let-7i, hsa-mir-539, hsa-mir-499a, hsa-mir-155, hsa-mir-361, hsa-mir-564, hsa-mir-24-1, hsa-mir-215, hsa-mir-1302-6, hsa-mir-125b-2, hsa-mir-193a, hsa-mir-1202, hsa-mir-512-2, hsa-mir-30c-2, hsa-mir-2861, hsa-mir-376a-1, hsa-mir-658, hsa-mir-612, hsa-mir-4306, hsa-mir-516a-1, hsa-mir-29a, hsa-mir-548a-2, hsa-mir-520b, hsa-mir-503, hsa-mir-765,
hsa-mir-596, hsa-mir-152, hsa-mir-1297, hsa-mir-181a-2, hsa-mir-378i, hsa-mir-584, hsa-mir-222, hsa-mir-642b, hsa-mir-636, hsa-mir-139, hsa-mir-378f, hsa-let-7d, hsa-mir-30e, hsa-mir-324, hsa-mir-218-1, hsa-mir-3186, hsa-mir-1183, hsa-mir-10a, hsa-mir-551a, hsa-mir-144, hsa-mir-296, hsa-mir-15b, hsa-mir-33b, hsa-mir-424, hsa-mir-1228,
hsa-mir-548c, hsa-mir-125a, hsa-mir-27b, hsa-mir-449c, hsa-mir-101-2, hsa-mir-942, hsa-mir-23b, hsa-mir-616, hsa-mir-214, hsa-mir-410, hsa-mir-148a, hsa-mir-124-1, hsa-mir-520g, hsa-mir-941-4, hsa-let-7a-1, hsa-mir-3940, hsa-mir-497, hsa-mir-326, hsa-mir-598, hsa-mir-760, hsa-mir-323a, hsa-mir-185, hsa-mir-133b, hsa-mir-206, hsa-mir-506,
hsa-mir-103a-1, hsa-mir-1305, hsa-mir-452, hsa-mir-873, hsa-mir-657, hsa-mir-572, hsa-mir-134, hsa-mir-221, hsa-mir-378b, hsa-mir-1181, hsa-mir-137, hsa-mir-513a-1, hsa-mir-1469, hsa-mir-199a-1, hsa-mir-192, hsa-mir-376a-2, hsa-mir-20a, hsa-mir-3151, hsa-mir-557, hsa-mir-105-2, hsa-mir-181b-2, hsa-mir-515-2, hsa-mir-340, hsa-mir-376c, hsa-mir-181c,
hsa-mir-433, hsa-mir-181b-1, hsa-mir-874, hsa-mir-20b, hsa-mir-148b, hsa-mir-488, hsa-mir-195, hsa-mir-1303, hsa-mir-491, hsa-mir-1323, hsa-mir-375, hsa-mir-325, hsa-mir-130b, hsa-mir-1471, hsa-mir-302b, hsa-mir-766, hsa-mir-367, hsa-mir-1179, hsa-mir-515-1, hsa-mir-642a, hsa-mir-365a, hsa-mir-448, hsa-mir-124-3, hsa-mir-499b, hsa-mir-22,
hsa-mir-187, hsa-mir-520f, hsa-mir-7-1, hsa-mir-369, hsa-mir-146a, hsa-mir-1233-2, hsa-mir-208a, hsa-mir-378c, hsa-mir-519e, hsa-mir-27a, hsa-mir-103b-1, hsa-mir-640, hsa-mir-495, hsa-mir-517c, hsa-mir-129-2, hsa-mir-522, hsa-mir-505, hsa-mir-32, hsa-mir-29b-2, hsa-let-7b, hsa-mir-552, hsa-mir-202, hsa-mir-302a, hsa-mir-24-2, hsa-mir-1302-1,
hsa-mir-767, hsa-mir-561, hsa-mir-518e, hsa-mir-28

microRNA set: Peripheral nervous system neoplasm
